# acetylgalactosaminyltransferase activity

Organism: Homo sapiens
Source: Harmonizome dataset GO Molecular Function Annotations 2025
Set type: molecular function
Association: gene-molecular function associations from curated gene annotations
Measurement: association by literature curation

Catalysis of the transfer of an N-acetylgalactosaminyl residue from UDP-N-acetyl-galactosamine to an oligosaccharide. (Gene Ontology, GO_0008376)

Genes (15):
CHSY3, B4GALNT2, GBGT1, B3GALNT1, CHSY1, B3GALNT2, CSGALNACT1, B4GALNT4, CHPF, CHPF2, EXTL2, ABO, CSGALNACT2, B4GALNT3, B4GALNT1

Link: http://amigo.geneontology.org/amigo/term/GO:0008376
